# bHLH transcription factor binding

Organism: Canis lupus familiaris
Source: Gene Ontology annotations
Aspect: molecular function
Evidence codes: IEA electronic annotation

Binding to a basic Helix-Loop-Helix (bHLH) superfamily of transcription factors, important regulatory components in transcriptional networks of many developmental pathways.

Genes annotated directly: enables, IEA (19):
- ASCL1 (achaete-scute family bHLH transcription factor 1)
- ASCL2 (achaete-scute family bHLH transcription factor 2)
- BHLHE40 (basic helix-loop-helix family member e40)
- BHLHE41 (basic helix-loop-helix family member e41)
- FHL2 (four and a half LIM domains 2)
- FIGLA (folliculogenesis specific bHLH transcription factor)
- FOXH1 (forkhead box H1)
- HAND1 (heart and neural crest derivatives expressed 1)
- ID3 (inhibitor of DNA binding 3)
- IKZF4 (IKAROS family zinc finger 4)
- ISL1 (ISL LIM homeobox 1)
- MAP3K10 (mitogen-activated protein kinase kinase kinase 10)
- MYOD1 (myogenic differentiation 1)
- TCF12 (transcription factor 12)
- TCF15 (transcription factor 15)
- TCF21 (transcription factor 21)
- TWIST1 (twist family bHLH transcription factor 1)
- USF1 (upstream transcription factor 1)
- USF2 (upstream transcription factor 2, c-fos interacting)

Further genes annotated to more specific terms (2):
KDM1A, CREBBP

Identifier: GO:0043425
Parent terms: is a DNA-binding transcription factor binding
Child terms with annotated genes: MRF binding (4)
